Organism: Mus musculus
Source: MSigDB 2026.2.Mm, Mammalian Phenotype Ontology

Members (5):
- a (nonagouti)
- Mc1r (melanocortin 1 receptor)
- Pax3 (paired box 3)
- Kitl (kit ligand)
- Pmel (premelanosome protein)

Set: MP_ABNORMAL_TAIL_HAIR_PIGMENTATION
an anomaly in the expected coloration of hair on the dorsal and/or ventral surface of the tail
Exact source: MP:0009933
